Gene list: WP_FATTY_ACID_OMEGA_OXIDATION
Species: Mus musculus
Database: MSigDB 2026.2.Mm, WikiPathways
Description: Fatty acid omega oxidation
Exact source: WP33

Members (8):
Adh1, Adh4, Adh7, Aldh1a1, Aldh2, Cyp1a1, Cyp1a2, Cyp2e1
